Structure: heart (part 1 of 12)
Species: Mus musculus
Database: Alliance of Genome Resources curated wild-type expression
Identifier: EMAPA:16105
Parent terms: is a organ; part of cardiovascular system; part of heart and pericardium
Child terms with annotated genes: cardiogenic plate (55); heart mesentery (34); primitive heart tube (579); sinus venosus (91); bulbus cordis (61); common atrial chamber (143); outflow tract (396); primitive ventricle (321); atrioventricular canal (202); heart atrium (1369); bulboventricular groove (4); endocardial cushion (222); heart ventricle (1559); bulboventricular region (14); bulbar cushion (11); endocardial tissue (62); heart valve (393); aortic sinus (1); endocardial tube (77); endocardial lining (261); cardiac jelly (12); cardiac muscle tissue (631); coronary vascular plexus (6); heart blood vessel (71); heart septum (148); impulse conducting system (40); heart mesenchyme (37); cardiac fibrous skeleton (1); cardiac interstitium (8); heart valve primordium (9); heart endothelium (29); secondary heart field (74); heart apex (21); primary heart field (14); heart trabecula (119); atrioventricular sulcus (10)
Aspect: anatomical structure
Further genes annotated only to more specific terms: 370

Genes expressed here (5779):
- 0610005C13Rik: (TS28, RT-PCR) PMID:29716997
- 1110006E14Rik: (TS27, RT-PCR) PMID:23832304; (TS23, RT-PCR) PMID:23832304
- 1500026H17Rik: (TS28, RT-PCR) PMID:29716997
- 1700012B09Rik: (TS26, RT-PCR) PMID:28666954; (TS28, RT-PCR) PMID:28666954
- 1700021F13Rik: (TS25, RT-PCR) PMID:36318802; (TS20, RNA in situ) PMID:36318802; 1 more
- 1700042O10Rik: (TS27, RT-PCR) PMID:34239874; (TS24, RT-PCR) PMID:34239874; 1 more
- 1700088E04Rik: (TS28, knock-in reporter) PMID:24194600
- 1810034E14Rik: (TS28, RT-PCR) PMID:29716997
- 1810041H14Rik: (TS28, RT-PCR) PMID:29716997
- 2010001A14Rik: (TS28, RT-PCR) PMID:29716997
- 2010001M07Rik: (TS22, RT-PCR) PMID:24375461; (TS26, RT-PCR) PMID:24375461; 1 more
- 2010110K18Rik: (TS28, RT-PCR) PMID:34861058
- 2310043M15Rik: (TS28, RT-PCR) PMID:29716997
- 2310061I04Rik: (TS21, RT-PCR) PMID:17431699; (TS28, RT-PCR) PMID:17431699
- 2510002D24Rik: (TS19, RT-PCR) PMID:29571919; (TS25, RT-PCR) PMID:29571919; 2 more
- 2610028H24Rik: (TS28, RT-PCR) PMID:12466854
- 2810030D12Rik: (TS28, RT-PCR) PMID:29716997
- 2810429I04Rik: (TS28, RT-PCR) PMID:30553885; (TS22, RT-PCR) PMID:30553885; 2 more
- 3110009M11Rik: (TS28, northern) PMID:11247670
- 3425401B19Rik (RIKEN cDNA 3425401B19 gene): (TS21, RT-PCR) PMID:38950288; (TS27, RT-PCR) PMID:38950288; 4 more
- 4732463B04Rik (RIKEN cDNA 4732463B04 gene): (TS28, RT-PCR) PMID:29716997
- 4732465J04Rik: (TS28, RT-PCR) PMID:29716997
- 4921524J17Rik: (TS17, RNA in situ) PMID:26238476
- 4930447C04Rik: (TS24, RT-PCR) PMID:20833366; (TS28, RT-PCR) PMID:15703187
- 4930481A15Rik: (TS28, RT-PCR) PMID:29716997
- 4930503L19Rik: (TS28, RT-PCR) PMID:19622765
- 4933409K07Rik (RIKEN cDNA 4933409K07 gene): (TS28, RT-PCR) PMID:16901643
- 4933427D14Rik: (TS28, knock-in reporter) PMID:24194600
- 5430431A17Rik: (TS27, RT-PCR) PMID:36877136; (TS23, RNA in situ) PMID:36877136; 4 more
- 6720475J19Rik: (TS23, RNA in situ) PMID:21267068
- 9030622O22Rik: (TS20, RT-PCR) PMID:24939938; (TS28, RT-PCR) PMID:24939938
- 9130230N09Rik: (TS22, RT-PCR) PMID:24375461; (TS19, RT-PCR) PMID:24375461; 1 more
- A130047H01Rik: (TS22, RT-PCR) PMID:24375461; (TS26, RT-PCR) PMID:24375461; 1 more
- A230095H09Rik: (TS22, RT-PCR) PMID:24375461; (TS19, RT-PCR) PMID:24375461; 1 more
- A330033J07Rik: (TS28, RT-PCR) PMID:29716997
- A830052E03Rik (Riken cDNA A830052E03 gene): (TS26, RT-PCR) PMID:24375461; (TS19, RT-PCR) PMID:24375461; 1 more
- AA465934: (TS28, RT-PCR) PMID:12383505
- Aadac: (TS22, RNA in situ) PMID:14681479
- Aadat: (TS28, western) PMID:10441733
- Aard: (TS21, RT-PCR) PMID:17486547; (TS28, RT-PCR) PMID:17486547
- Aasdhppt: (TS28, knock-in reporter) PMID:24194600
- Aass: (TS22, RNA in situ) PMID:14681479
- Abca1: (TS26, western) PMID:24293640; (TS28, knock-in reporter) PMID:24194600
- Abca12: (TS28, RT-PCR) PMID:24293640
- Abca3 (ATP-binding cassette, sub-family A member 3): (TS28, western) PMID:17142808; (TS28, knock-in reporter) PMID:24194600
- Abca7: (TS28, northern) PMID:11435699; (TS28, knock-in reporter) PMID:24194600
- Abcb10: (TS28, northern) PMID:10835348
- Abcb1a: (TS28, RT-PCR)
- Abcb6: (TS28, northern) PMID:16467350
- Abcb7: (TS28, northern) PMID:9143506; (TS28, northern) PMID:16467350
- Abcc12: (TS28, RT-PCR) PMID:12801629
- Abcc5: (TS22, RNA in situ) PMID:14681479
- Abcc9: (TS22, RT-PCR) PMID:25313962; (TS20, RT-PCR) PMID:25190801; 5 more
- Abcd1: (TS28, northern) PMID:10504404
- Abcd2: (TS28, northern) PMID:10504404
- Abcd3: (TS28, northern) PMID:10504404; (TS22, RNA in situ) PMID:14681479
- Abcd4: (TS28, northern) PMID:9738957; (TS28, northern) PMID:10504404
- Abcf1: (TS19, knock-in reporter) PMID:28542262; (TS28, knock-in reporter) PMID:28542262
- Abcf2: (TS22, RNA in situ) PMID:14681479
- Abcg1: (TS28, RT-PCR); (TS28, northern) PMID:8703120; 1 more
- Abcg2 (ATP binding cassette subfamily G member 2 (Junior blood group)): (TS19, immunohistochemistry) PMID:14697368; (TS28, knock-in reporter) PMID:24194600; 6 more
- Abcg4: (TS28, RT-PCR) PMID:12137944
- Abhd1: (TS28, RT-PCR) PMID:11922611
- Abhd14a: (TS28, RT-PCR) PMID:14667578
- Abhd2: (TS28, RT-PCR) PMID:11922611; (TS28, northern) PMID:15721306; 1 more
- Abhd5: (TS27, western) PMID:27725204
- Abhd8: (TS28, knock-in reporter) PMID:24194600
- Abi1: (TS28, RT-PCR)
- Abl1 (Abl proto-oncogene 1, non-receptor tyrosine kinase): (TS22, RNA in situ) PMID:14681479
- Ablim1: (TS26, RT-PCR) PMID:19075228; (TS12, RNA in situ) PMID:20487527; 6 more
- Ablim3 (actin binding LIM protein family, member 3): (TS28, northern) PMID:17194709
- Abra: (TS14, RNA in situ) PMID:11983702; (TS28, northern) PMID:11983702; 3 more
- Abracl: (TS22, RNA in situ) PMID:14681479
- Abt1 (activator of basal transcription 1): (TS28, northern) PMID:10648625
- Acaa1a: (TS22, RT-PCR) PMID:22154759; (TS27, RT-PCR) PMID:22154759; 2 more
- Acaa2: (TS22, RNA in situ) PMID:14681479
- Acaca: (TS27, RT-PCR) PMID:25505152; (TS25, RT-PCR) PMID:25505152; 2 more
- Acad8 (acyl-Coenzyme A dehydrogenase family, member 8): (TS22, RNA in situ) PMID:14681479
- Acad9: (TS22, RNA in situ) PMID:14681479
- Acadl: (TS28, RT-PCR) PMID:27166947; (TS22, RNA in situ) PMID:14681479; 1 more
- Acadm (acyl-Coenzyme A dehydrogenase, medium chain): (TS26, northern) PMID:11018072; (TS24, northern) PMID:11018072; 13 more
- Acads: (TS28, northern) PMID:10754102
- Acadsb: (TS22, RNA in situ) PMID:14681479; (TS28, RT-PCR) PMID:15939374
- Acadvl: (TS22, RNA in situ) PMID:14681479; (TS28, northern) PMID:10754102; 3 more
- Acan: (TS20, RT-PCR) PMID:25190801; (TS20, RNA in situ) PMID:41155247
- Acap1: (TS28, RT-PCR) PMID:27330119
- Acap2: (TS28, RT-PCR) PMID:27330119
- Acap3: (TS28, western) PMID:27330119; (TS28, RT-PCR) PMID:27330119
- Acat1: (TS28, RT-PCR) PMID:7510589
- Acat2: (TS22, RNA in situ) PMID:14681479
- Acd: (TS27, RT-PCR) PMID:28437249; (TS26, RT-PCR) PMID:28437249; 6 more
- Ace: (TS23, RNA in situ) PMID:21267068; (TS28, RT-PCR)
- Ace2: (TS21, RT-PCR) PMID:17198697; (TS20, western) PMID:22289845; 14 more
- Acer2: (TS28, RT-PCR) PMID:29401619
- Ache: (TS28, RT-PCR); (TS27, RNase protection) PMID:8666981; 2 more
- Ackr1: (TS28, northern) PMID:10520743
- Ackr3: (TS28, northern) PMID:16940167; (TS17, RNA in situ) PMID:21246655; 1 more
- Ackr4: (TS23, RNA in situ) PMID:21267068; (TS28, knock-in reporter); 1 more
- Ackr5: (TS28, northern) PMID:9808778
- Acly: (TS25, RT-PCR) PMID:27215380; (TS28, northern) PMID:14662765; 1 more
- Aco1: (TS22, RNA in situ) PMID:17626619; (TS25, RT-PCR) PMID:27215380; 1 more
- Aco2: (TS27, western) PMID:27215380; (TS28, western) PMID:27215380; 4 more
- Acot1 (acyl-CoA thioesterase 1): (TS27, RT-PCR) PMID:27694478; (TS26, RT-PCR) PMID:27694478
- Acot2: (TS26, RT-PCR) PMID:27694478; (TS27, RT-PCR) PMID:27694478; 1 more
- Acox1: (TS27, RT-PCR) PMID:17197235; (TS27, RT-PCR) PMID:22154759; 9 more
- Acox3: (TS28, northern) PMID:12051830
- Acp1: (TS26, western) PMID:26213100; (TS23, western) PMID:26213100; 4 more
- Acp2: (TS28, northern) PMID:1506664
- Acsf2: (TS28, knock-in reporter) PMID:24194600
- Acsl1 (acyl-CoA synthetase long-chain family member 1): (TS28, RT-PCR) PMID:27166947; (TS28, RT-PCR) PMID:32212902; 13 more
- Acsl3: (TS27, RT-PCR) PMID:17197235; (TS27, RT-PCR) PMID:32212902; 6 more
- Acsl4: (TS27, RT-PCR) PMID:17197235; (TS27, RT-PCR) PMID:25505152; 3 more
- Acsl5: (TS24, RT-PCR) PMID:17197235; (TS28, RT-PCR) PMID:17197235; 1 more
- Acsl6: (TS28, RT-PCR) PMID:17197235
- Acsm2: (TS28, knock-in reporter) PMID:24194600
- Acss2 (acyl-CoA synthetase short-chain family member 2): (TS28, northern) PMID:12049778
- Acta1: (TS20, immunohistochemistry) PMID:21749862; (TS23, immunohistochemistry) PMID:21749862; 24 more
- Acta2: (TS17, RT-PCR) PMID:21597012; (TS25, immunohistochemistry) PMID:18816838; 41 more
- Actb: (TS28, northern) PMID:12191433; (TS28, northern) PMID:11318609
- Actc1 (actin, alpha, cardiac muscle 1): (TS15, RT-PCR) PMID:10021345; (TS15, RT-PCR) PMID:11923206; 34 more
- Actn1: (TS27, immunohistochemistry) PMID:41667032; (TS28, immunohistochemistry) PMID:15721864; 1 more
- Actn2: (TS26, immunohistochemistry) PMID:21379568; (TS27, immunohistochemistry) PMID:37067297; 10 more
- Actn4: (TS22, RT-PCR) PMID:19075228; (TS28, RT-PCR) PMID:19075228
- Actr10 (ARP10 actin-related protein 10): (TS22, RNA in situ) PMID:14681479
- Actr3: (TS28, western) PMID:18035060; (TS28, northern) PMID:18035060
- Acvr1: (TS28, northern) PMID:7577669; (TS12, immunohistochemistry) PMID:15531373
- Acvr1b: (TS28, northern) PMID:7577669
- Acvr2a: (TS28, RT-PCR) PMID:9610356; (TS17, RT-PCR) PMID:1330789
- Acvr2b: (TS21, northern) PMID:9707328; (TS21, RT-PCR) PMID:9707328; 10 more
- Acvrl1: (TS28, knock-in reporter); (TS28, RT-PCR)
- Ada: (TS28, RT-PCR)
- Adam10: (TS24, western) PMID:19213735; (TS28, western) PMID:19213735
- Adam11 (a disintegrin and metallopeptidase domain 11): (TS28, knock-in reporter) PMID:24194600; (TS20, RNA in situ) PMID:12088751
- Adam17: (TS24, RT-PCR) PMID:14499647; (TS22, RT-PCR) PMID:14499647; 6 more
- Adam19: (TS12, RNA in situ) PMID:9622634; (TS20, immunohistochemistry) PMID:16884740
- Adam23: (TS27, RT-PCR) PMID:24589776; (TS28, RT-PCR) PMID:24589776
- Adam33: (TS28, RT-PCR) PMID:11897009; (TS28, northern) PMID:11897009
- Adamts1: (TS22, western) PMID:16691565; (TS22, RNA in situ) PMID:14681479; 22 more
- Adamts10: (TS28, northern) PMID:15355968; (TS28, RT-PCR) PMID:15112104
- Adamts15 (ADAM metallopeptidase with thrombospondin type 1 motif 15): (TS17, RNA in situ) PMID:24220035
- Adamts18 (ADAM metallopeptidase with thrombospondin type 1 motif 18): (TS28, RT-PCR) PMID:27638769
- Adamts19: (TS22, RNA in situ) PMID:31844321; (TS28, RT-PCR) PMID:12617826
- Adamts4: (TS28, RT-PCR); (TS24, RT-PCR) PMID:16691565; 3 more
- Adamts5: (TS28, RT-PCR); (TS28, knock-in reporter); 1 more
- Adamts6: (TS26, RNA in situ) PMID:41399538; (TS22, RT-PCR) PMID:37067297
- Adamts8: (TS28, northern) PMID:10610729
- Adamts9: (TS15, RNA in situ) PMID:15939373; (TS22, RT-PCR) PMID:16691565; 5 more
- Adamtsl4: (TS28, RT-PCR) PMID:12706885
- Adamtsl5: (TS28, RT-PCR) PMID:23010571; (TS28, western) PMID:23010571
- Adap2: (TS17, RNA in situ) PMID:24711647; (TS17, RT-PCR) PMID:16138909; 3 more
- Adar (adenosine deaminase, RNA-specific): (TS22, RNA in situ) PMID:14681479; (TS28, knock-in reporter) PMID:24194600
- Adarb1: (TS17, RNA in situ) PMID:12466854; (TS28, RT-PCR) PMID:12466854
- Adarb2: (TS22, RNA in situ) PMID:14681479
- Adat1: (TS22, RNA in situ) PMID:14681479
- Adck2: (TS28, knock-in reporter) PMID:24194600
- Adck5: (TS28, RT-PCR) PMID:17540781
- Adcy1: (TS28, knock-in reporter) PMID:24194600; (TS22, RNA in situ) PMID:14681479
- Adcy10: (TS28, RT-PCR) PMID:10737962
- Adcy2: (TS22, RNA in situ) PMID:14681479
- Adcy3: (TS28, RT-PCR); (TS22, RNA in situ) PMID:14681479; 1 more
- Adcy4: (TS28, knock-in reporter); (TS22, RNA in situ) PMID:14681479; 1 more
- Adcy5: (TS27, western) PMID:19734365; (TS27, RT-PCR) PMID:19734365; 7 more
- Adcy6: (TS28, western) PMID:19734365; (TS22, RNA in situ) PMID:14681479
- Adcy7: (TS28, RT-PCR); (TS28, knock-in reporter)
- Adcy8: (TS22, RNA in situ) PMID:14681479
- Adcy9: (TS22, RNA in situ) PMID:14681479
- Add1: (TS28, western) PMID:18723693
- Add2: (TS23, RNA in situ) PMID:21267068
- Adgra2: (TS19, knock-in reporter) PMID:21282641
- Adgra3: (TS17, RNA in situ) PMID:18848646
- Adgrb2: (TS28, knock-in reporter); (TS28, knock-in reporter) PMID:24194600
- Adgrd1: (TS28, RT-PCR) PMID:31202927
- Adgre1: (TS22, immunohistochemistry) PMID:31112709
- Adgre5: (TS28, RT-PCR); (TS28, knock-in reporter)
- Adgrf2: (TS28, RT-PCR) PMID:22837050
- Adgrf4: (TS28, RT-PCR) PMID:22837050
- Adgrf5: (TS28, RT-PCR) PMID:19075228; (TS28, RT-PCR) PMID:22837050; 5 more
- Adgrg1: (TS28, western) PMID:18378689
- Adgrg6: (TS16, RNA in situ) PMID:15189448; (TS28, RT-PCR) PMID:21124978; 16 more
- Adgrl2: (TS20, RT-PCR) PMID:31206334; (TS19, immunohistochemistry) PMID:31206334
- Adgrl4: (TS28, RT-PCR) PMID:28806758
- Adh5: (TS22, RNA in situ) PMID:14681479; (TS28, knock-in reporter) PMID:24194600
- Adipor1: (TS28, knock-in reporter) PMID:24194600; (TS28, RT-PCR); 1 more
- Adipor2: (TS28, RT-PCR); (TS28, knock-in reporter); 1 more
- Adk: (TS22, RNA in situ) PMID:14681479; (TS28, RT-PCR)
- Adm: (TS22, immunohistochemistry) PMID:9724050; (TS21, immunohistochemistry) PMID:9724050; 14 more
- Adnp2: (TS28, RT-PCR) PMID:18179478
- Adora1: (TS21, RT-PCR) PMID:11448841; (TS15, RT-PCR) PMID:22164264; 6 more
- Adora2a (adenosine A2a receptor): (TS15, RT-PCR) PMID:22164264; (TS28, RT-PCR); 1 more
- Adora2b: (TS28, RT-PCR); (TS15, RT-PCR) PMID:22164264; 2 more
- Adora3: (TS20, RT-PCR) PMID:22164264; (TS15, RT-PCR) PMID:22164264; 1 more
- Adprhl1: (TS22, RNA in situ) PMID:27217161; (TS19, RNA in situ) PMID:27217161; 1 more
- Adra1a: (TS28, RT-PCR) PMID:12093905; (TS28, RT-PCR) PMID:17636168
- Adra1b: (TS28, RT-PCR) PMID:17636168
- Adrb1: (TS28, RT-PCR) PMID:15791602; (TS28, RT-PCR); 4 more
- Adrb2: (TS18, RT-PCR) PMID:11448841; (TS25, RT-PCR) PMID:11448841; 1 more
- Adsl: (TS28, knock-in reporter) PMID:24194600
- Adss1 (adenylosuccinate synthase 1): (TS28, RNase protection) PMID:8798436; (TS20, RT-PCR) PMID:35237793
- Aebp1: (TS22, RNA in situ) PMID:14681479
- Aff1: (TS19, RNA in situ) PMID:9365243; (TS20, RNA in situ) PMID:9365243; 4 more
- Aff2: (TS21, RNA in situ) PMID:12079280
- Aff3: (TS22, RNA in situ) PMID:14681479
- Aff4: (TS28, northern) PMID:16024815; (TS22, RNA in situ) PMID:14681479
- Afg1l: (TS28, RT-PCR) PMID:12079282
- Agbl1: (TS27, RT-PCR) PMID:16952463; (TS28, RT-PCR) PMID:16952463
- Agbl2: (TS28, RT-PCR) PMID:16952463; (TS27, RT-PCR) PMID:16952463
- Agbl3: (TS28, RT-PCR) PMID:16952463; (TS27, RT-PCR) PMID:16952463
- Agl: (TS28, knock-in reporter) PMID:24194600; (TS25, RT-PCR) PMID:27215380; 1 more
- Agpat1: (TS28, knock-in reporter) PMID:24194600
- Agpat3: (TS19, RNA in situ) PMID:16870172; (TS28, RT-PCR) PMID:12466854; 2 more
- Agrn: (TS28, northern) PMID:11018052
- Agtpbp1: (TS28, RT-PCR) PMID:16952463; (TS27, RT-PCR) PMID:16952463
- Agtr1a: (TS28, RT-PCR) PMID:8074205; (TS24, RT-PCR) PMID:8074205; 3 more
- Agtr1b: (TS28, northern) PMID:8074205
- Agtr2: (TS14, RT-PCR) PMID:24288149; (TS19, RT-PCR) PMID:24288149; 8 more
- Agtrap: (TS28, RT-PCR) PMID:27914912
- Ahctf1 (AT hook containing transcription factor 1): (TS28, northern) PMID:11952839
- Ahcy: (TS22, RNA in situ) PMID:14681479
- Ahnak: (TS28, knock-in reporter) PMID:24194600; (TS13, immunohistochemistry) PMID:14516657; 1 more
- Ahr: (TS21, immunohistochemistry) PMID:8589437; (TS17, immunohistochemistry) PMID:8589437; 9 more
- AI837181: (TS28, knock-in reporter) PMID:24194600
- Aif1l: (TS28, knock-in reporter) PMID:24194600; (TS26, RT-PCR) PMID:39682078
- Aifm3: (TS17, RT-PCR) PMID:25658046
- Aimp1: (TS28, western) PMID:10878614; (TS23, western) PMID:10878614; 11 more
- Aire: (TS22, RNA in situ) PMID:14681479
- Airn: (TS22, RT-PCR) PMID:20168089
- AK013988: (TS19, RT-PCR) PMID:24375461; (TS22, RT-PCR) PMID:24375461; 1 more
- AK021352: (TS19, RT-PCR) PMID:24375461; (TS22, RT-PCR) PMID:24375461; 1 more
- Ak1: (TS22, RNA in situ) PMID:14681479
- Ak2: (TS28, RT-PCR) PMID:24587121; (TS28, RT-PCR); 2 more
- Ak3: (TS22, RNA in situ) PMID:14681479
- Ak4 (adenylate kinase 4): (TS28, RT-PCR) PMID:31202927; (TS22, RNA in situ) PMID:14681479
- Akap1: (TS28, northern) PMID:9065479
- Akap10: (TS28, knock-in reporter) PMID:24194600; (TS28, northern) PMID:9326583
- Akap11: (TS28, knock-in reporter) PMID:24194600
- Akap13: (TS28, northern) PMID:20139090; (TS14, RT-PCR) PMID:20139090
- Akap17b: (TS28, RT-PCR) PMID:17302988
- Akap8: (TS22, RNA in situ) PMID:14681479
- Akr1a1: (TS22, RNA in situ) PMID:14681479; (TS28, northern) PMID:10842086
- Akr1d1 (aldo-keto reductase family 1, member D1): (TS22, RNA in situ) PMID:14681479
- Akt1: (TS26, western) PMID:12015964; (TS26, western) PMID:40593704; 13 more
- Akt2 (Akt serine/threonine kinase 2): (TS27, western) PMID:16287854; (TS28, western) PMID:20665729; 1 more
- Akt3: (TS28, western) PMID:20665729; (TS27, western) PMID:16287854; 2 more
- Aktip: (TS28, northern) PMID:9383278
- Alas2: (TS28, RT-PCR)
- Alcam: (TS13, immunohistochemistry) PMID:17964124; (TS13, immunohistochemistry) PMID:17409743; 3 more
- Aldh18a1: (TS22, RNA in situ) PMID:14681479
- Aldh1a1: (TS15, RNA in situ) PMID:11744377; (TS28, northern) PMID:9166904
- Aldh1a2: (TS16, western) PMID:21409183; (TS14, western) PMID:21409183; 13 more
- Aldh4a1: (TS22, RNA in situ) PMID:14681479
- Aldh7a1: (TS22, RNA in situ) PMID:14681479
- Aldoa (aldolase A, fructose-bisphosphate): (TS28, knock-in reporter) PMID:24194600; (TS22, RNA in situ) PMID:14681479; 2 more
- Aldob: (TS22, RNA in situ) PMID:17626619; (TS25, RT-PCR) PMID:27215380
- Aldoc (aldolase C, fructose-bisphosphate): (TS25, RT-PCR) PMID:27215380; (TS22, RNA in situ) PMID:17626619; 1 more
- Alg10: (TS28, knock-in reporter) PMID:24194600
- Alg11 (ALG11 alpha-1,2-mannosyltransferase): (TS28, knock-in reporter) PMID:24194600
- Alg14: (TS28, knock-in reporter) PMID:24194600
- Alg2 (ALG2 alpha-1,3/1,6-mannosyltransferase): (TS22, RNA in situ) PMID:14681479; (TS28, knock-in reporter) PMID:24194600
- Alk: (TS17, immunohistochemistry) PMID:16458083; (TS21, immunohistochemistry) PMID:16458083; 2 more
- Alpk3: (TS28, knock-in reporter) PMID:24194600; (TS17, RNA in situ) PMID:11418590; 5 more
- Alpl: (TS19, RT-PCR) PMID:31289197; (TS17, immunohistochemistry) PMID:20346356; 5 more
- Als2: (TS22, knock-in reporter) PMID:15686953; (TS28, western) PMID:18558633; 2 more
- Alyref: (TS28, northern) PMID:9119228
- Ambp: (TS20, immunohistochemistry) PMID:12204273; (TS17, immunohistochemistry) PMID:12204273
- Amigo1: (TS28, RT-PCR) PMID:12629050
- Amigo3: (TS28, RT-PCR) PMID:12629050
- Ampd1: (TS26, RT-PCR) PMID:27775065; (TS26, western) PMID:27775065
- Amy: (TS28, RT-PCR)
- Anapc13: (TS28, knock-in reporter) PMID:24194600
- Anapc15: (TS28, knock-in reporter) PMID:24194600
- Anapc7: (TS28, western) PMID:34942119; (TS27, western) PMID:34942119
- Angpt1: (TS19, RT-PCR) PMID:18508041; (TS19, knock-in reporter) PMID:8980224; 2 more
- Angpt2: (TS28, RT-PCR) PMID:19164599; (TS22, RT-PCR) PMID:19164599; 3 more
- Angptl1: (TS28, RT-PCR) PMID:17676644
- Angptl4: (TS27, RT-PCR) PMID:27694478; (TS28, northern) PMID:10698685; 2 more
- Ank1: (TS28, RT-PCR) PMID:20142475
- Ank2: (TS28, RT-PCR) PMID:19075228; (TS26, RT-PCR) PMID:19075228; 2 more
- Ank3 (ankyrin 3, epithelial): (TS13, RNA in situ) PMID:18973680
- Ankfy1 (ankyrin repeat and FYVE domain containing 1): (TS27, northern) PMID:10092534; (TS28, western) PMID:10092534; 3 more
- Ankib1: (TS28, knock-in reporter) PMID:24194600
- Ankk1: (TS28, RT-PCR) PMID:19853839; (TS28, western) PMID:19853839
- Ankmy2: (TS28, western) PMID:25077969
- Ankrd1: (TS26, RNA in situ) PMID:9278441; (TS19, RNA in situ) PMID:9278441; 24 more
- Ankrd17: (TS21, RT-PCR) PMID:17431699; (TS28, RT-PCR) PMID:17431699
- Ankrd26 (ankyrin repeat domain 26): (TS28, northern) PMID:18162531
- Ankrd27: (TS28, RT-PCR) PMID:16525121
- Ankrd37: (TS28, RT-PCR) PMID:31202927
- Ankrd54: (TS28, northern) PMID:19064729
- Anks1: (TS28, knock-in reporter) PMID:24194600
- Anln: (TS26, RT-PCR) PMID:27694478; (TS27, RT-PCR) PMID:27694478
- Ano1: (TS22, RNA in situ) PMID:14681479
- Ano5: (TS22, RT-PCR) PMID:19075228; (TS26, RT-PCR) PMID:19075228; 3 more
- Anp32a: (TS22, RNA in situ) PMID:14681479
- Anp32b: (TS28, RT-PCR) PMID:17540781
- Antxr1: (TS28, RT-PCR) PMID:32244499; (TS27, RT-PCR) PMID:32244499
- Anxa11: (TS22, RNA in situ) PMID:14681479
- Anxa3: (TS13, RNA in situ) PMID:26182056
- Anxa5: (TS28, RT-PCR); (TS21, knock-in reporter) PMID:11731255; 1 more
- Anxa7: (TS28, western) PMID:15819996
- Anxa8: (TS28, northern) PMID:17082908
- Aoc3: (TS22, immunohistochemistry) PMID:18729210; (TS25, immunohistochemistry) PMID:18729210; 4 more
- Aopep: (TS28, knock-in reporter) PMID:17803194; (TS28, northern) PMID:17803194
- Ap1ar: (TS28, knock-in reporter) PMID:24194600
- Ap1g1: (TS28, knock-in reporter) PMID:24194600
- Ap1s3: (TS22, RT-PCR) PMID:37067297
- Ap2b1: (TS22, RNA in situ) PMID:14681479; (TS28, RT-PCR) PMID:12383505
- Ap2m1: (TS22, RNA in situ) PMID:14681479
- Ap3s2: (TS28, knock-in reporter) PMID:24194600
- Ap4e1: (TS20, knock-in reporter) PMID:24194600; (TS28, knock-in reporter) PMID:24194600
- Apaf1: (TS26, western) PMID:18037375; (TS28, western) PMID:18037375
- Apba2: (TS22, RNA in situ) PMID:14681479
- Apbb1: (TS22, RNA in situ) PMID:14681479
- Apbb1ip: (TS28, northern) PMID:9407065
- Apc (APC, WNT signaling pathway regulator): (TS28, RT-PCR)
- Aph1a: (TS28, knock-in reporter) PMID:24194600
- Aplnr: (TS17, RT-PCR) PMID:18200044; (TS28, RT-PCR) PMID:18200044; 1 more
- Aplp1: (TS28, northern) PMID:7539437
- Apoa1: (TS28, RT-PCR) PMID:15265030
- Apob (apolipoprotein B): (TS28, RT-PCR) PMID:15265030
- Apobec2: (TS16, RNA in situ) PMID:17286962; (TS14, RT-PCR) PMID:17286962
- Apobec3: (TS22, RNA in situ) PMID:14681479
- Apod: (TS28, RT-PCR) PMID:32559215
- Apoe (apolipoprotein E): (TS22, RNA in situ) PMID:14681479; (TS28, RT-PCR); 1 more
- Apom: (TS28, RT-PCR) PMID:15102887
- App: (TS17, RNA in situ) PMID:12466854; (TS28, RT-PCR) PMID:21062284; 2 more
- Appl1: (TS28, western) PMID:20665729
- Aptx: (TS28, knock-in reporter) PMID:24194600
- Aqp1: (TS28, knock-in reporter) PMID:24194600
- Aqp8: (TS28, RT-PCR) PMID:9388476; (TS28, northern) PMID:9388476
- Ar (androgen receptor): (TS27, western) PMID:24105479; (TS17, RT-PCR) PMID:28806941; 5 more
- Araf: (TS28, northern) PMID:1690378; (TS28, northern) PMID:10704835
- Areg: (TS28, RT-PCR) PMID:18069687
- Arf1: (TS28, knock-in reporter) PMID:24194600
- Arf3: (TS22, RNA in situ) PMID:14681479
- Arf6: (TS23, western) PMID:21069828; (TS27, western) PMID:21069828; 2 more
- Arhgap11a (Rho GTPase activating protein 11A): (TS22, RNA in situ) PMID:14681479
- Arhgap20: (TS27, RT-PCR) PMID:17567914
- Arhgap21: (TS24, RT-PCR) PMID:40602408; (TS19, RT-PCR) PMID:40602408
- Arhgap31: (TS15, RNA in situ) PMID:21565291
- Arhgap32: (TS28, northern) PMID:12819203
- Arhgap5: (TS26, western) PMID:12015964; (TS22, RNA in situ) PMID:14681479
- Arhgap8: (TS17, RNA in situ) PMID:26238476
- Arhgdia: (TS15, western) PMID:11923206; (TS19, western) PMID:11923206; 2 more
- Arhgdib: (TS28, northern) PMID:7512369
- Arhgef1: (TS15, immunohistochemistry) PMID:31219639
- Arhgef10: (TS28, knock-in reporter) PMID:24194600
- Arhgef11: (TS28, knock-in reporter) PMID:24194600
- Arhgef25 (Rho guanine nucleotide exchange factor 25): (TS23, RNA in situ) PMID:21267068
- Arhgef3: (TS17, RNA in situ) PMID:26238476
- Arid1a: (TS28, RT-PCR) PMID:22621927; (TS15, RT-PCR) PMID:22621927; 2 more
- Arid1b: (TS22, RNA in situ) PMID:14681479
- Arid3a: (TS28, knock-in reporter) PMID:24194600; (TS15, RNA in situ) PMID:20059953; 3 more
- Arid3b: (TS13, RNA in situ) PMID:25336743; (TS17, knock-in reporter) PMID:25336743
- Arid5a: (TS22, RNA in situ) PMID:14681479
- Arl13b: (TS20, immunohistochemistry) PMID:34486668
- Arl15: (TS28, western) PMID:37773757; (TS28, knock-in reporter) PMID:24194600
- Arl4a: (TS28, northern) PMID:10980193
- Arl4d: (TS28, northern) PMID:12414990
- Armcx1: (TS28, RT-PCR) PMID:17540781
- Armh3: (TS18, RT-PCR) PMID:31655130; (TS28, RT-PCR) PMID:31655130
- Armh4: (TS16, RT-PCR) PMID:31655130; (TS18, RT-PCR) PMID:31655130; 7 more
- Arnt: (TS19, RNA in situ) PMID:12502753; (TS21, RNA in situ) PMID:8589438; 14 more
- Arpc5l: (TS28, knock-in reporter) PMID:24194600
- Arrb1: (TS28, knock-in reporter) PMID:24194600
- Arrdc3: (TS22, RT-PCR) PMID:37067297
- Arsk: (TS28, knock-in reporter) PMID:24194600
- Art1: (TS22, RNA in situ) PMID:14681479; (TS28, northern) PMID:11587854; 2 more
- Art4: (TS22, RNA in situ) PMID:14681479
- Art5: (TS23, RNA in situ) PMID:21267068; (TS22, RNA in situ) PMID:14681479; 2 more
- Arvcf: (TS17, RNA in situ) PMID:14614146; (TS28, RT-PCR) PMID:14614146
- Asah2: (TS28, northern) PMID:14557071
- Asap1 (ArfGAP with SH3 domain, ankyrin repeat and PH domain1): (TS28, western) PMID:31246957; (TS28, western) PMID:9819391; 1 more
- Asb2: (TS17, knock-in reporter) PMID:33993984; (TS13, RNA in situ) PMID:34845242; 8 more
- Asb4: (TS15, RNA in situ) PMID:17462595; (TS22, RT-PCR) PMID:20168089; 3 more
- Asb8: (TS28, knock-in reporter) PMID:24194600
- Ascc2: (TS28, knock-in reporter) PMID:24194600
- Ascl2: (TS22, RNA in situ) PMID:14681479; (TS22, RT-PCR) PMID:20168089
- Asf1a: (TS28, RT-PCR) PMID:21987787; (TS28, knock-in reporter) PMID:24194600
- Asgr1: (TS28, RT-PCR) PMID:15939374
- Ash2l: (TS28, knock-in reporter) PMID:24194600
- Asl: (TS20, RT-PCR) PMID:35237793
- Asph: (TS22, RT-PCR) PMID:19075228; (TS28, RT-PCR) PMID:15777620; 4 more
- Aspn (asporin): (TS28, northern) PMID:11152695
- Ass1: (TS22, RNA in situ) PMID:14681479
- Astn2: (TS28, western) PMID:20573900
- Asxl1: (TS26, RT-PCR) PMID:24860998; (TS28, northern) PMID:16412590; 1 more
- Asxl2: (TS26, RT-PCR) PMID:24860998; (TS28, northern) PMID:16412590
- Asxl3: (TS13, RNA in situ) PMID:30451828; (TS26, RT-PCR) PMID:24860998
- Atad2: (TS28, RT-PCR) PMID:20581866
- Atad3a: (TS28, western) PMID:24239551
- Atat1: (TS28, RT-PCR) PMID:23275437; (TS28, RT-PCR) PMID:23720746
- Atcayos (ataxia, cerebellar, Cayman type, opposite strand): (TS15, RNA in situ) PMID:31784461
- Ate1: (TS17, knock-in reporter) PMID:12098698; (TS17, RNA in situ) PMID:12098698; 1 more
- Atf1 (activating transcription factor 1): (TS19, RNA in situ) PMID:20059953; (TS19, RNA in situ) PMID:24146773; 3 more
- Atf2: (TS28, knock-in reporter) PMID:24194600
- Atf3: (TS28, knock-in reporter) PMID:24194600; (TS28, RT-PCR); 1 more
- Atf4: (TS28, knock-in reporter) PMID:24194600; (TS20, western) PMID:35237793; 9 more
- Atf5: (TS28, northern) PMID:12213205
- Atf6: (TS28, RT-PCR) PMID:25332179; (TS19, RT-PCR) PMID:16452489
- Atf6b: (TS22, RNA in situ) PMID:14681479
- Atf7ip: (TS28, RT-PCR) PMID:41666193; (TS23, RT-PCR) PMID:41666193; 1 more
- Atf7ip2 (activating transcription factor 7 interacting protein 2): (TS22, RT-PCR) PMID:16850184; (TS21, RT-PCR) PMID:17431699
- Atg12: (TS27, RT-PCR) PMID:23052835
- Atg13 (autophagy related 13): (TS28, knock-in reporter) PMID:24194600
- Atg3: (TS28, knock-in reporter) PMID:24194600
- Atg5: (TS27, RT-PCR) PMID:23052835
- Atg7: (TS27, RT-PCR) PMID:23052835
- Atg9a: (TS28, western) PMID:31142229
- Atic: (TS23, RNA in situ) PMID:21267068
- Atm: (TS25, western) PMID:41667032; (TS27, western) PMID:41667032; 2 more
- Atmin: (TS22, northern) PMID:22167198
- Atn1: (TS28, northern) PMID:9070948; (TS28, knock-in reporter) PMID:24194600
- Atoh1: (TS17, RNA in situ) PMID:24146773; (TS17, RNA in situ) PMID:20059953
- Atoh7: (TS28, RT-PCR) PMID:21441919
- Atoh8: (TS28, northern) PMID:16937370; (TS28, RT-PCR) PMID:23836893
- Atp11a: (TS28, northern) PMID:11015572
- Atp1a1: (TS22, RNA in situ) PMID:14681479
- Atp1a2: (TS22, RNA in situ) PMID:14681479; (TS17, RNA in situ) PMID:8203495
- Atp1a3: (TS20, RT-PCR) PMID:25190801; (TS17, RNA in situ) PMID:8203495
- Atp1b1: (TS15, RNA in situ) PMID:42093611; (TS15, RNA in situ); 4 more
- Atp1b3: (TS28, northern) PMID:9003452; (TS27, RT-PCR) PMID:14656723; 2 more
- Atp1b4: (TS28, RT-PCR) PMID:14656723; (TS27, RT-PCR) PMID:14656723
- Atp23: (TS26, western) PMID:35682694; (TS28, western) PMID:35682694; 1 more
- Atp2a1: (TS17, RT-PCR) PMID:27166947; (TS28, immunohistochemistry) PMID:27166947
- Atp2a2 (ATPase, Ca++ transporting, cardiac muscle, slow twitch 2): (TS26, western) PMID:29988383; (TS28, western) PMID:21737792; 20 more
- Atp2b1 (ATPase, Ca++ transporting, plasma membrane 1): (TS26, RT-PCR) PMID:19075228; (TS27, RT-PCR) PMID:19075228; 4 more
- Atp2b2: (TS15, western) PMID:12767889
- Atp2b3: (TS15, western) PMID:12767889; (TS26, RNA in situ) PMID:10434059
- Atp2b4: (TS26, RNA in situ) PMID:10434059; (TS15, western) PMID:12767889
- Atp2c1: (TS28, western) PMID:17597066; (TS28, northern) PMID:17597066
- Atp5f1a: (TS28, western) PMID:32212902; (TS28, western) PMID:23889209; 23 more
- Atp5f1b: (TS27, western) PMID:29988383; (TS22, RNA in situ) PMID:14681479; 4 more
- Atp5f1c: (TS22, RNA in situ) PMID:14681479
- Atp5f1d: (TS22, RNA in situ) PMID:14681479
- Atp5mc2: (TS22, RNA in situ) PMID:14681479
- Atp5mc3: (TS22, RNA in situ) PMID:14681479
- Atp5mg: (TS22, RNA in situ) PMID:14681479
- Atp5mk (ATP synthase membrane subunit k): (TS28, knock-in reporter) PMID:24194600
- Atp5pb: (TS26, northern) PMID:11018072; (TS27, northern) PMID:11018072; 3 more
- Atp5pd: (TS22, RNA in situ) PMID:14681479
- Atp5pf: (TS22, RNA in situ) PMID:14681479; (TS17, RNA in situ) PMID:12466854; 1 more
- Atp5po: (TS28, RT-PCR) PMID:12466854; (TS28, knock-in reporter) PMID:24194600; 2 more
- Atp6v0a1: (TS28, northern) PMID:10722719; (TS28, northern) PMID:10702241; 2 more
- Atp6v0a2 (ATPase, H+ transporting, lysosomal V0 subunit A2): (TS28, RT-PCR) PMID:10702241; (TS28, northern) PMID:10722719; 1 more
- Atp6v0a4: (TS28, RT-PCR) PMID:17971301
- Atp6v0b: (TS28, northern) PMID:11441017
- Atp6v0c: (TS28, northern) PMID:11441017
- Atp6v0d1: (TS28, northern) PMID:12527205; (TS28, RT-PCR); 1 more
- Atp6v0d2: (TS28, RT-PCR) PMID:12963731
- Atp6v0e: (TS22, RNA in situ) PMID:14681479
- Atp6v1a: (TS22, RNA in situ) PMID:14681479
- Atp6v1b1: (TS28, RT-PCR) PMID:17971301
- Atp6v1b2: (TS28, RT-PCR) PMID:17971301
- Atp6v1c1: (TS28, northern) PMID:12527205
- Atp6v1g1: (TS28, northern) PMID:12133826; (TS28, northern) PMID:12527205
- Atp7a: (TS28, western) PMID:28973536; (TS28, northern) PMID:8082762; 1 more
- Atp8a1: (TS28, knock-in reporter); (TS28, RT-PCR)
- Atp8a2: (TS28, northern) PMID:11015572
- Atp8b3: (TS28, RT-PCR) PMID:12652657
- Atp9a: (TS28, RT-PCR) PMID:11161784
- Atr: (TS28, northern) PMID:8843195; (TS26, RT-PCR) PMID:27694478; 1 more
- Atrip: (TS28, knock-in reporter) PMID:24194600
- Atrnl1 (attractin like 1): (TS28, northern) PMID:14531729
- Atxn2: (TS18, immunohistochemistry) PMID:11471052; (TS28, RT-PCR) PMID:9668173; 4 more
- Atxn3: (TS28, western) PMID:15233999; (TS17, RNA in situ) PMID:20059953
